Organism: Homo sapiens
Source: Alliance of Genome Resources disease annotations
Evidence codes: IAGP association of genotype and phenotype; IMP mutant phenotype

Associated genes (4):
- ARHGAP26 (Rho GTPase activating protein 26): implicated, IAGP PMID:10908648
- CBFB (core-binding factor subunit beta): implicated, IAGP PMID:8351518
- FLT3 (fms related receptor tyrosine kinase 3): implicated, IMP PMID:22187040
- GMPS (guanosine monophosphate synthase): implicated, IAGP PMID:11110714

Disease: acute myelomonocytic leukemia
An acute myeloid leukemia that is characterized by the proliferation of both neutrophil and monocyte precursors.
Identifier: DOID:0081082
Synonyms: acute myeloid leukemia, M4; Acute Myelomonocytic Leukemias; Naegeli-Type Myeloid Leukemia
Parent terms: is a acute myeloid leukemia
